# autoimmune thyroiditis

Organism: Mus musculus
Source: Alliance of Genome Resources disease annotations
Evidence codes: IEA electronic annotation

An autoimmune disease of endocrine system that involves inflammation located in thyroid gland caused by the immune system reacting against its own tissues.

Associated genes (30):
- Ifng (interferon gamma): implicated via orthology, IEA based on IFNG (Hsa) | marker via orthology, IEA based on Ifng (Rno)
- Gja1 (gap junction protein, alpha 1): marker via orthology, IEA based on Gja1 (Rno)
- Cat (catalase): marker via orthology, IEA based on CAT (Hsa)
- Tbx21 (T-box 21): marker via orthology, IEA based on Tbx21 (Rno)
- H2-Ab1 (histocompatibility 2, class II antigen A, beta 1): implicated via orthology, IEA based on HLA-DQB1 (Hsa)
- Il4 (interleukin 4): implicated via orthology, IEA based on Il4 (Rno)
- H2-Eb2 (histocompatibility 2, class II antigen E beta2): implicated via orthology, IEA based on HLA-DRB1 (Hsa)
- Il6 (interleukin 6): implicated via orthology, IEA based on IL6 (Hsa)
- Gata3 (GATA binding protein 3): marker via orthology, IEA based on Gata3 (Rno)
- Lrp2 (low density lipoprotein receptor-related protein 2): implicated via orthology, IEA based on LRP2 (Hsa)
- H2-Ea (histocompatibility 2, class II antigen E alpha): implicated via orthology, IEA based on HLA-DRA (Hsa)
- Hspd1 (heat shock protein 1 (chaperonin)): marker via orthology, IEA based on HSPD1 (Hsa)
- Tshr (thyroid stimulating hormone receptor): implicated via orthology, IEA based on TSHR (Hsa)
- Bank1 (B cell scaffold protein with ankyrin repeats 1): implicated via orthology, IEA based on BANK1 (Hsa)
- Ptpn22 (protein tyrosine phosphatase, non-receptor type 22 (lymphoid)): implicated via orthology, IEA based on PTPN22 (Hsa)
- Gjb1 (gap junction protein, beta 1): marker via orthology, IEA based on Gjb1 (Rno)
- Tg (thyroglobulin): implicated via orthology, IEA based on TG (Hsa), Tg (Rno); IEA based on TG (Hsa)
- Mbl2 (mannose-binding lectin (protein C) 2): implicated via orthology, IEA based on MBL2 (Hsa)
- H2-Eb1 (histocompatibility 2, class II antigen E beta): implicated via orthology, IEA based on HLA-DRB1 (Hsa)
- Zfat (zinc finger and AT hook domain containing): implicated via orthology, IEA based on ZFAT (Hsa)
- Psmb9 (proteasome (prosome, macropain) subunit, beta type 9 (large multifunctional peptidase 2)): implicated via orthology, IEA based on PSMB9 (Hsa)
- Icam1 (intercellular adhesion molecule 1): marker via orthology, IEA based on ICAM1 (Hsa)
- Cd40 (CD40 antigen): marker via orthology, IEA based on CD40 (Hsa)
- Ctla4 (cytotoxic T-lymphocyte-associated protein 4): implicated via orthology, IEA based on CTLA4 (Hsa)
- Esr2 (estrogen receptor 2 (beta)): implicated via orthology, IEA based on ESR2 (Hsa)
- Tlr3 (toll-like receptor 3): marker via orthology, IEA based on TLR3 (Hsa)
- Fas (Fas cell surface death receptor): marker via orthology, IEA based on FAS (Hsa)
- Gjb2 (gap junction protein, beta 2): marker via orthology, IEA based on Gjb2 (Rno)
- Cd40lg (CD40 ligand): marker via orthology, IEA based on CD40LG (Hsa)
- H2-Aa (histocompatibility 2, class II antigen A, alpha): implicated via orthology, IEA based on HLA-DQA1 (Hsa)

Identifier: DOID:7188
Synonyms: lymphocytic thyroiditis; lymphomatous thyroiditis
Parent terms: is a autoimmune disease of endocrine system; is a thyroiditis
